Organism: Homo sapiens
Source: Enrichr library Rummagene signatures
Set type: gene sets mined from supplementary tables of open-access papers
Resource: https://rummagene.com/

Labelled down (26):
KAT5 SIN3A BARD1 NELFE CTCF TCERG1 SMC3 RAD21 SUPT4H1 KAT2A SUPT16H SSRP1 EP400 BRCA1 EP300 RUVBL1 NELFB ING3 BRD8 NPM1 CDK9 SUPT5H USP22 ACTL6A CDC73
KAT2B

Set: PMC9114392-41467 2022 Article 30525.nxml--Knock-down Of Factor 1
Study: PMC9114392
